# Anticoagulants

Organism: Homo sapiens
Source: Enrichr library PhenGenI Association 2021
Set type: genes mapped to variants associated with a trait
Resource: https://www.ncbi.nlm.nih.gov/gap/phegeni

Genes (38):
- CACNA1C (calcium voltage-gated channel subunit alpha1 C)
- MN1 (MN1 proto-oncogene, transcriptional regulator)
- STX4 (syntaxin 4)
- PMEPA1 (prostate transmembrane protein, androgen induced 1)
- NKX2-3 (NK2 homeobox 3)
- CYP4F2 (cytochrome P450 family 4 subfamily F member 2)
- HNF4GP1 (hepatocyte nuclear factor 4 gamma pseudogene 1)
- QTMAN (queuosine-tRNA mannosyltransferase)
- SLC25A28 (solute carrier family 25 member 28)
- SMARCA2 (SWI/SNF related BAF chromatin remodeling complex subunit ATPase 2)
- RPL15P22 (ribosomal protein L15 pseudogene 22)
- LOC101929460 (uncharacterized LOC101929460)
- HELLS (helicase, lymphoid specific)
- DKK3 (dickkopf Wnt signaling pathway inhibitor 3)
- NMNAT1P5 (NMNAT1 pseudogene 5)
- ZNF646 (zinc finger protein 646)
- SPATA2P1 (spermatogenesis associated 2 pseudogene 1)
- FOXB1 (forkhead box B1)
- CAMK4 (calcium/calmodulin dependent protein kinase IV)
- TSHZ2 (teashirt zinc finger homeobox 2)
- CYP2C59P (cytochrome P450 family 2 subfamily C member 59, pseudogene)
- ARHGAP15 (Rho GTPase activating protein 15)
- CYP2C9 (cytochrome P450 family 2 subfamily C member 9)
- SOX14 (SRY-box transcription factor 14)
- CPVL (carboxypeptidase vitellogenic like)
- NPM1P17 (nucleophosmin 1 pseudogene 17)
- RNF186 (ring finger protein 186)
- CDHR3 (cadherin related family member 3)
- LINC00574 (long independently transcribed non-coding RNA 574)
- VKORC1 (vitamin K epoxide reductase complex subunit 1)
- CTBP2P2 (CTBP2 pseudogene 2)
- VLDLR-AS1 (VLDLR antisense RNA 1)
- CYP2C19 (cytochrome P450 family 2 subfamily C member 19)
- OTUD3 (OTU deubiquitinase 3)
- RPL12P23 (ribosomal protein L12 pseudogene 23)
- MICAL2 (microtubule associated monooxygenase, calponin and LIM domain containing 2)
- MTND4P20 (MT-ND4 pseudogene 20)
- BCL9 (BCL9 transcription coactivator)
